Organism: Homo sapiens
Source: Human Protein Atlas

Genes (156):
- FMO1: (cell type enhanced, 138.6 nCPM)
- CCL28: (cell type enhanced, 266.0 nCPM)
- KRT7: (cell type enhanced, 2130.1 nCPM)
- ESM1: (cell type enhanced, 17.4 nCPM)
- ALK: (cell type enhanced, 417.3 nCPM)
- ITPRIPL2: (cell type enhanced, 1.4 nCPM)
- CCDC68: (cell type enhanced, 118.3 nCPM)
- ARSJ: (cell type enhanced, 130.6 nCPM)
- MUC20: (cell type enhanced, 8.3 nCPM)
- ATP6V1C2: (cell type enhanced, 589.5 nCPM)
- OTX1: (cell type enhanced, 8.7 nCPM)
- DDIT4L (DNA damage inducible transcript 4 like): (cell type enhanced, 18.1 nCPM)
- PPARGC1A: (cell type enhanced, 525.5 nCPM)
- ATP6V1B1: (cell type enhanced, 44.5 nCPM)
- TMEM51: (cell type enhanced, 187.5 nCPM)
- ITIH5 (inter-alpha-trypsin inhibitor heavy chain 5): (cell type enhanced, 318.8 nCPM)
- ASCL3: (group enriched, 1560.8 nCPM)
- HEPACAM2 (HEPACAM family member 2): (cell type enhanced, 212.4 nCPM)
- CLDN8: (cell type enhanced, 108.9 nCPM)
- PPM1L: (cell type enhanced, 1276.0 nCPM)
- SNTB1: (cell type enhanced, 918.1 nCPM)
- NGFR: (cell type enhanced, 167.2 nCPM)
- MTUS2: (cell type enhanced, 524.4 nCPM)
- TMPRSS3: (cell type enhanced, 36.9 nCPM)
- GPR12: (cell type enhanced, 18.1 nCPM)
- EFNA5: (cell type enhanced, 1075.2 nCPM)
- PCDHB15: (cell type enhanced, 5.4 nCPM)
- ADARB2: (cell type enhanced, 915.9 nCPM)
- TMPRSS13: (cell type enhanced, 44.5 nCPM)
- TLR1 (toll like receptor 1): (cell type enhanced, 58.3 nCPM)
- SAA2-SAA4: (cell type enhanced, 49.2 nCPM)
- RARRES1: (cell type enhanced, 1392.2 nCPM)
- NEURL1: (cell type enhanced, 212.1 nCPM)
- FAM13C: (cell type enhanced, 248.6 nCPM)
- ENSG00000258881: (cell type enhanced, 40.9 nCPM)
- SCNN1G: (cell type enhanced, 88.7 nCPM)
- FOXI1: (group enriched, 190.7 nCPM)
- MAB21L3 (mab-21 like 3): (cell type enhanced, 120.1 nCPM)
- SOX9: (cell type enhanced, 231.6 nCPM)
- SLC9A2: (cell type enhanced, 112.2 nCPM)
- THBS1 (thrombospondin 1): (cell type enhanced, 560.6 nCPM)
- RNF152: (cell type enhanced, 523.3 nCPM)
- CFTR: (cell type enhanced, 1519.9 nCPM)
- ADGRG6: (cell type enhanced, 116.2 nCPM)
- RUNX2: (cell type enhanced, 723.4 nCPM)
- SLC16A11: (cell type enhanced, 17.7 nCPM)
- SLFN5: (cell type enhanced, 129.6 nCPM)
- ZNF503: (cell type enhanced, 1.1 nCPM)
- SCNN1A: (cell type enhanced, 441.9 nCPM)
- ARHGEF28: (cell type enhanced, 592.0 nCPM)
- ALKAL1 (ALK and LTK ligand 1): (cell type enhanced, 30.0 nCPM)
- IQGAP2: (cell type enhanced, 816.4 nCPM)
- CBR3: (cell type enhanced, 178.0 nCPM)
- SCNN1B: (cell type enhanced, 414.7 nCPM)
- KCNMA1: (cell type enhanced, 1694.7 nCPM)
- SPTLC3: (cell type enhanced, 133.9 nCPM)
- C11orf16: (cell type enhanced, 92.3 nCPM)
- PRR5L: (cell type enhanced, 115.8 nCPM)
- WDR72: (cell type enhanced, 377.8 nCPM)
- PLEKHS1: (cell type enhanced, 145.8 nCPM)
- FOXI2: (group enriched, 22.1 nCPM)
- MUC16: (cell type enhanced, 746.2 nCPM)
- ATP1A1: (cell type enhanced, 1393.3 nCPM)
- RCAN2: (cell type enhanced, 883.0 nCPM)
- RERG: (cell type enhanced, 493.3 nCPM)
- KCNK5: (cell type enhanced, 107.5 nCPM)
- KCNJ12: (cell type enhanced, 13.0 nCPM)
- MFSD6L: (cell type enhanced, 32.2 nCPM)
- CLNK: (cell type enhanced, 879.7 nCPM)
- EYA2: (cell type enhanced, 759.2 nCPM)
- DEFB1: (cell type enhanced, 2730.1 nCPM)
- COL21A1: (cell type enhanced, 605.8 nCPM)
- NCOA7: (cell type enhanced, 924.6 nCPM)
- ANO4: (cell type enhanced, 178.4 nCPM)
- BCL2: (cell type enhanced, 900.0 nCPM)
- ZSCAN4: (cell type enhanced, 1.1 nCPM)
- KMO: (cell type enhanced, 66.9 nCPM)
- CDH22: (cell type enhanced, 77.1 nCPM)
- LRGUK: (cell type enhanced, 156.0 nCPM)
- FAM114A1: (cell type enhanced, 270.7 nCPM)
- PDE1C: (cell type enhanced, 2228.9 nCPM)
- JADE1: (cell type enhanced, 241.7 nCPM)
- TMEM61: (cell type enhanced, 219.3 nCPM)
- PLAAT4: (cell type enhanced, 357.9 nCPM)
- BARX1: (cell type enhanced, 2.2 nCPM)
- WFDC3: (cell type enhanced, 55.7 nCPM)
- ITPR2: (cell type enhanced, 3810.7 nCPM)
- ATP6V0A4: (cell type enhanced, 224.0 nCPM)
- ARHGEF38: (cell type enhanced, 193.2 nCPM)
- ENSG00000241489: (cell type enhanced, 1.1 nCPM)
- B3GNT2: (cell type enhanced, 158.1 nCPM)
- ATP7B: (cell type enhanced, 82.1 nCPM)
- STK39: (cell type enhanced, 1567.3 nCPM)
- TPD52: (cell type enhanced, 331.5 nCPM)
- ST14: (cell type enhanced, 309.1 nCPM)
- SRPK3: (cell type enhanced, 11.9 nCPM)
- PRICKLE1: (cell type enhanced, 174.8 nCPM)
- SIX2 (SIX homeobox 2): (cell type enhanced, 13.4 nCPM)
- CRACR2A: (cell type enhanced, 382.5 nCPM)
- FAT3: (cell type enhanced, 431.4 nCPM)
- BICRA: (cell type enhanced, 1.1 nCPM)
- HSD11B2: (cell type enhanced, 158.9 nCPM)
- LHFPL7: (cell type enhanced, 16.3 nCPM)
- CMTM8: (cell type enhanced, 351.8 nCPM)
- ALDH1A3: (cell type enhanced, 226.5 nCPM)
- BSND: (cell type enhanced, 69.5 nCPM)
- NOXO1: (cell type enhanced, 18.5 nCPM)
- RAG1 (recombination activating 1): (cell type enhanced, 38.0 nCPM)
- SLC14A1 (solute carrier family 14 member 1 (Kidd blood group)): (cell type enhanced, 83.6 nCPM)
- NEBL: (cell type enhanced, 1416.1 nCPM)
- B4GALNT2: (cell type enhanced, 109.7 nCPM)
- TFCP2L1: (cell type enhanced, 1876.4 nCPM)
- PYGB: (cell type enhanced, 173.0 nCPM)
- ATP6V1A: (cell type enhanced, 487.5 nCPM)
- TLX1: (cell type enhanced, 5.8 nCPM)
- ATP7A: (cell type enhanced, 14.8 nCPM)
- LCN2: (cell type enhanced, 2296.9 nCPM)
- TGFB2: (cell type enhanced, 132.8 nCPM)
- LANCL3: (cell type enhanced, 50.7 nCPM)
- KLK15: (cell type enhanced, 7.6 nCPM)
- NCALD: (cell type enhanced, 902.9 nCPM)
- TBC1D1: (cell type enhanced, 464.7 nCPM)
- SLC4A11: (cell type enhanced, 262.4 nCPM)
- MEIS2 (Meis homeobox 2): (cell type enhanced, 1052.4 nCPM)
- NKX2-3: (cell type enhanced, 25.3 nCPM)
- VTCN1: (cell type enhanced, 85.4 nCPM)
- CIPC: (cell type enhanced, 2.9 nCPM)
- FUT2: (cell type enhanced, 171.5 nCPM)
- FAM162B (family with sequence similarity 162 member B): (cell type enhanced, 297.8 nCPM)
- MBOAT1 (membrane bound glycerophospholipid O-acyltransferase 1): (cell type enhanced, 191.4 nCPM)
- KIT: (cell type enhanced, 263.8 nCPM)
- NCKAP5: (cell type enhanced, 1915.5 nCPM)
- CLCNKB: (group enriched, 100.2 nCPM)
- GRHL2 (grainyhead like transcription factor 2): (cell type enhanced, 296.0 nCPM)
- RHBDL2: (cell type enhanced, 106.4 nCPM)
- GPRC6A: (cell type enriched, 389.4 nCPM)
- PCDHB13: (cell type enhanced, 4.7 nCPM)
- DUSP10: (cell type enhanced, 171.2 nCPM)
- DMRT2: (cell type enhanced, 90.5 nCPM)
- PKP2: (cell type enhanced, 618.5 nCPM)
- PALLD: (cell type enhanced, 885.2 nCPM)
- FGF16 (fibroblast growth factor 16): (cell type enhanced, 1.8 nCPM)
- LZTS3: (cell type enhanced, 52.1 nCPM)
- RARRES2 (retinoic acid receptor responder 2): (cell type enhanced, 1360.3 nCPM)
- ACVR1: (cell type enhanced, 202.3 nCPM)
- TMPRSS11E: (group enriched, 330.8 nCPM)
- SH2D4A: (cell type enhanced, 141.9 nCPM)
- ATP6V0D2: (cell type enhanced, 191.1 nCPM)
- LTBP2: (cell type enhanced, 83.6 nCPM)
- TMEM86A: (cell type enhanced, 16.6 nCPM)
- DGKI: (cell type enhanced, 4573.5 nCPM)
- ITPRID2: (cell type enhanced, 425.6 nCPM)
- BARX2: (cell type enhanced, 296.4 nCPM)
- ACTR3C: (cell type enhanced, 151.6 nCPM)
- NXPH2: (cell type enhanced, 49.2 nCPM)
- PHLDB2: (cell type enhanced, 693.4 nCPM)

Gene class: Elevated expression in Salivary ionocytes (cell type)
